ZNF589 (Homo sapiens): relations recorded in curated interaction databases

ZNF589 interacts with CBX1 (BioGRID) [PMID 35271311]; CUL3 (BioGRID) [PMID 35563538]; HNF4A (BIND) [PMID 14988562]; HNRNPL (BioGRID) [PMID 28611215]; MFAP4 (BioGRID) [PMID 33961781]; POLR2E (IntAct/BioGRID) [PMID 28514442, 33961781]; PRG2 (IntAct/BioGRID) [PMID 26186194, 28514442]; RBPJ (IntAct/BioGRID) [PMID 26186194, 28514442, 33961781]; SART3 (IntAct/BioGRID) [PMID 28514442]; TRIM28 (BioGRID) [PMID 31753913, 35271311, 35969079]; VIRMA (BioGRID) [PMID 29507755]; YTHDC1 (BioGRID) [PMID 34048709].